Organism: Danio rerio
Source: Alliance of Genome Resources curated wild-type expression
Aspect: zebrafish anatomy

Genes expressed here (5):
- fgf8a (fibroblast growth factor 8a): (Segmentation:14-19 somites, RNA in situ)
- rap1b (RAP1B, member of RAS oncogene family): (Hatching:Long-pec, RNA in situ); (Pharyngula:High-pec, RNA in situ)
- sb:cb101 (sb:cb101): (Segmentation:14-19 somites, RNA in situ)
- rfx2 (regulatory factor X, 2 (influences HLA class II expression)): (Segmentation:14-19 somites, RNA in situ)
- nr4a2b (nuclear receptor subfamily 4, group A, member 2b): (Segmentation:26+ somites, RNA in situ) PMID:18822380

Structure: floor plate rhombomere 1
Floor plate that is part of the rhombomere 1.
Identifier: ZFA:0000882
Synonyms: floor plate r1
Parent terms: is a anatomical entity; is a multi-tissue structure; part of rhombomere 1; part of floor plate rhombomere region
